# GOBP_NEGATIVE_REGULATION_OF_CENTROSOME_DUPLICATION

Organism: Homo sapiens
Source: MSigDB 2026.2.Hs, GO biological process

negative regulation of centrosome duplication

Members (11):
BRCA1, CCNF, CDK5RAP2, CENATAC, KAT2A, KAT2B, NPM1, RBM14, SAXO6, TMEM67, TRIM37

Exact source: GO:0010826
